# tubulobulbar complex (GO:0036284)

Organism: Mus musculus
Source: miEAA, GO Annotations indirect mature

microRNAs (2):
mmu-miR-124-3p, mmu-miR-9-5p
